SNHG8 (small nucleolar RNA host gene 8)
Homo sapiens, LncTarD

Positively regulated targets (3):
- CCND1 (cyclin D1): Non-small cell lung cancer, ceRNA(miR-542-3p), cancer progression(+);cell proliferation(+);cell cycle(+); PMID 30275712
- CDK6 (cyclin dependent kinase 6): Non-small cell lung cancer, ceRNA(miR-542-3p), cancer progression(+);cell proliferation(+);cell cycle(+); PMID 30275712
- PDGFRA (platelet derived growth factor receptor alpha): Gastric cancer, ceRNA(miR-491), cell proliferation(+);cell invasion(+); PMID 31620977

Negatively regulated targets (6):
- CASP3 (caspase 3): Non-small cell lung cancer, apoptosis process(-); Pancreatic adenocarcinoma, chemoresistance(+);apoptosis process(-); PMID 30275712, 30556854
- KPNA2 (karyopherin subunit alpha 2): Esophagus squamous cell carcinoma, ceRNA(miR-411), cell proliferation(+);cell migration(+);cell invasion(+);apoptosis process(-);tumor growth(+); PMID 31695414
- miR-542-3p: Osteosarcoma, sponge, cell proliferation(+);cell growth(+); PMID 32450677
- MIR663A (microRNA 663a): Colorectal cancer, sponge, cell invasion(+);cell migration(+);cell growth(+); PMID 31152930
- PARP1 (poly(ADP-ribose) polymerase 1): Pancreatic adenocarcinoma, chemoresistance(+);apoptosis process(-); PMID 30556854
- RECK (reversion inducing cysteine rich protein with kazal motifs): Cervical cancer, transcriptional regulation, cell proliferation(+);apoptosis process(-); Cervical cancer, EZH2, cell proliferation(+);apoptosis process(-); PMID 31961005
